Organism: Homo sapiens
Source: Probes & Drugs

Targets (12):
- HTR1A (5-hydroxytryptamine receptor 1A): biochemical pActivity 6.61
- HTR1B (5-hydroxytryptamine receptor 1B): biochemical pActivity 8.14
- HTR1D (5-hydroxytryptamine receptor 1D): biochemical pActivity 9.21
- HTR1E (5-hydroxytryptamine receptor 1E): biochemical pActivity 6.03
- HTR1F (5-hydroxytryptamine receptor 1F): biochemical pActivity 6.47
- HTR2A (5-hydroxytryptamine receptor 2A): biochemical pActivity 9.28
- HTR2B (5-hydroxytryptamine receptor 2B): biochemical pActivity 9.13
- HTR2C (5-hydroxytryptamine receptor 2C): biochemical pActivity 9.12
- HTR5A (5-hydroxytryptamine receptor 5A): biochemical pActivity 6.0
- HTR5BP (5-hydroxytryptamine receptor 5B, pseudogene): biochemical pActivity 6.0
- HTR6 (5-hydroxytryptamine receptor 6): biochemical pActivity 6.8
- HTR7 (5-hydroxytryptamine receptor 7): biochemical pActivity 8.2

Compound: metergoline
